DDIT3 (DNA damage inducible transcript 3)
Homo sapiens, ChEA3 tissue library, other lower GI

Content: genes co-expressed with the factor in samples of this tissue

Co-expressed genes (300):
ATP6V1F, NDUFA6, BOLA3, SPAG7, COA4, SH3BGRL3, FAM32A, RPL26L1, USE1, NEDD8, SUPT4H1, COXFA4, RNF7, RBX1, RABAC1, RPS29, FIS1, TRAPPC1, MRPL27, RNASEK, ATP5MK, PCGF1, NDUFB2, MICOS13, RPL36AL,
MRPL20, STX8, CCDC59, POLR2L, COX6C, ARL2, PFDN2, DPM2, TBCB, CCDC12, HIGD2A, PSMB6, TOMM6, LAMTOR2, NDUFB11, UBA52, TMSB4XP4, PSMB1, C12orf57, ATOX1, ATP6V1E1, COX14, COMMD1, PEX16, TMEM11,
NDUFA13, NDUFA11, PIN1, ELOB, CCDC167, UXT, FLYWCH2, UQCR11, MRPS18B, MRPL34, CRYAB, TMEM208, ZNHIT1, HAX1, NDUFS5, RPS27L, CTC-487M23.8, SNU13, POLR2F, FAU, OST4, DBI, IFITM2, ATP5PF, NDUFB7,
JOSD2, DRAP1, LAMTOR1, PFDN5, TXN2, BTF3, PSME1, TOMM7, DDX49, PSMB7, PARK7, CLPP, LIN37, NDUFB6, SNRPD2, TCEAL9, FIBP, MED10, SELENOW, DNAJC4, KRTCAP2, CCDC51, EMC3, NDUFB4, ISG15,
LAMTOR4, COX8A, NDUFA8, ARL3, COX6A1, PIN4, EMC4, ATP5PO, NBDY, MRPL2, SNRPD3, SSNA1, COPS9, NDUFB8, SPCS1, CHCHD1, NME3, CYB561D2, SERF1B, MRPS21, ATP5MF, SMIM7, NHP2, COX7A2, AIMP2,
SAP30BP, MRPL48, U47924.6, UQCRH, BLVRB, FMC1, URM1, H2AC25, MAGOH, COMMD6, MRPL22, ELOF1, FRG1, ATP5MJ, YBEY, TRAPPC2L, MRPL43, TIMM8B, NDUFAF3, ATP5MG, PDCD5, SSR4, HARS1, C14orf119, COPS6,
ANAPC11, VPS25, RNF181, ROMO1, NDUFA1, H2AJ, GPR137, UBXN1, CHMP2A, SNRPB2, MRPS7, S100A16, HINT1, CCDC124, NAA38, VPS28, RPL38, WDR83OS, ZNHIT3, NDUFS7, DGUOK, SELENOK, SSU72, MRPL40, HSD17B10,
COX4I1, DDA1, COPE, NOP10, RPS13, YIF1A, MRPS12, COMMD3-BMI1, G6PC3, OTUB1, HCFC1R1, TRMT112, MTX1, TMEM258, MRPL57, SCAND1, CIAO2B, CFDP1, FSAF1, CLTA, SNRPE, C11orf98, RPS21, MRPL51, SERF2,
NDUFAF2, DDT, REX1BD, S100A13, STX10, COX7C, PAM16, POP7, GET3, ATP5MC1, ZMAT5, DPM3, RPS12, LSM2, WBP4, TMEM18, NSMCE1, AP2S1, UQCC3, EIF3K, PFDN4, TOMM5, UBL7, TMEM179B, UQCC5,
PSMD9, NPRL2, SSR2, PSMB4, UQCR10, POLR2G, PHPT1, VPS72, ZNRD2, RPL37, PSMB10, ISY1, DAD1, TEX264, GTF2F1, NTMT1, TIMM13, STOML2, UQCRQ, COX6B1, TMA16, APRT, TRUB2, FKBP2, SEC61B,
DYNLRB1, RPP21, BEX3, NDUFA12, SEC61G, COMMD5, CSNK2B, DMAC1, BUD31, MRPL53, RNH1, GRPEL1, BAD, PET100, TADA3, COX7B, SUGP1, NDUFB10, ARL16, NDUFB9, MRPL21, NAGK, MICOS10, RABEPK, SRP14,
SAP18, SNRPB, IFT20, ITPA, TMED1, SPSB3, C19orf25, MTIF3, SIL1, CYB5R2, NOSIP, SF3B4, SNRNP27, SNRPD1, POLR2J, ESS2, COX5B, NDUFA2, LYAR, RP11-644F5.10, CSTB, PHF5A, RRAS, DCTN3, CDK5
